Pathway: CMP phosphorylation
Species: Homo sapiens
Database: HumanCyc, ConsensusPathDB

Genes (11):
CMPK1 CMPK2 NME1 NME1-NME2 NME2 NME2P1 NME3 NME4 NME5 NME6 NME7
